Organism: Homo sapiens
Source: Harmonizome dataset Pathway Commons Protein-Protein Interactions
Set type: interacting protein
Association: protein-protein associations from low-throughput or high-throughput protein-protein interaction data
Measurement: association by data aggregation

Genes (15):
- XRCC1 (X-ray repair cross complementing 1)
- UBC (ubiquitin C)
- REV1 (REV1 DNA directed polymerase)
- APP (amyloid beta precursor protein)
- PCNA (proliferating cell nuclear antigen)
- TRIM39 (tripartite motif containing 39)
- DAZAP2 (DAZ associated protein 2)
- DVL2 (dishevelled segment polarity protein 2)
- UBB (ubiquitin B)
- POLH (DNA polymerase eta)
- UBA52 (ubiquitin A-52 residue ribosomal protein fusion product 1)
- TRIM23 (tripartite motif containing 23)
- RNF11 (ring finger protein 11)
- NRF1 (nuclear respiratory factor 1)
- CALCOCO2 (calcium binding and coiled-coil domain 2)

Gene list: POLI
polymerase (DNA directed) iota.  (NCBI Entrez Gene Database, 11201)
Link: http://www.ncbi.nlm.nih.gov/gene/11201
